# positive regulation of ribosomal protein gene transcription from RNA polymerase II promoter (GO:0060963)

Organism: Saccharomyces cerevisiae
Source: YeastEnrichr library GO Biological Process 2018
Set type: genes annotated to a Gene Ontology biological process

Genes (9):
- EUC1 (Euc1p)
- FHL1 (Fhl1p)
- GCR1 (transcription regulator GCR1)
- GCR2 (Gcr2p)
- HOT1 (Hot1p)
- IFH1 (Ifh1p)
- MSN1 (Msn1p)
- SCH9 (serine/threonine protein kinase SCH9)
- SFP1 (zinc-coordinating transcription factor SFP1)
